Gene list: signal sequence binding (GO:0005048)
Species: Danio rerio
Database: FishEnrichr library GO Molecular Function 2018
Set type: genes annotated to a Gene Ontology molecular function

Genes (23):
ipo13b, ipo4, ipo5, kdelr2a, kdelr2b, kdelr3, kpna1, kpna5, kpna6, kpnb1, nup153, nup214, nup58, nup98, pom121, sec61a1a, sec61a1b, si:ch73-182a11, timm22, tnpo1, tnpo2a, tnpo3, tomm20b
